Organism: Homo sapiens
Source: Harmonizome dataset TargetScan Predicted Nonconserved microRNA Targets
Set type: microRNA
Association: target gene-microRNA associations predicted using nonconserved miRNA seed sequences
Measurement: association by computational motif search

Genes (366):
RSPH4A, SP1, FMO1, DCAF8L1, NDUFA2, CWC25, MS4A6A, ZNF571, SLC35A2, POLR3H, FXN, MAX, ZNF260, TPM1, PABPC4, LAD1, CFHR5, TBC1D5, CDON, SSUH2, ZC3HAV1, FKBP14, LSM14A, TOR1AIP1, CRH,
LRRC3B, PNPO, PRDM9, APC, SNX21, JAGN1, FBLN5, DNAAF3, IFT80, MANEA, FBXW4, GFOD1, SLC1A1, MSANTD3, AZIN1, IP6K3, DNMBP, GRM5, CNMD, ZNF529, BTN1A1, ZNF586, FDXR, YIPF6, CEP72,
TTI1, DRC4, ALPP, CCR5, INA, RPS6KL1, PPP1R11, ALDH4A1, MLLT10, MKS1, CCR1, ZNF775, JAK3, BID, P2RY14, PRR23B, UBQLN4, ARAP1, LEP, ALS2CL, SSH1, LRP6, ABCB5, ASB4, ADRA1D,
ZNF514, DLX6, ADO, TWIST2, SLITRK1, TMUB2, MPI, PIK3R5, TPRX1, KRTAP5-5, PSMF1, GIT2, ADGRF4, AK1, SLC19A3, ZNF318, CACYBP, B3GNT7, USP51, PRMT8, PRRG3, TIPRL, VBP1, LNX2, TM4SF20,
APOBEC3F, KLK12, DVL3, GGT6, ARMC8, PRDM7, TENT2, NT5M, BCL2L1, KRT84, FAM180A, TCF20, HACD3, MEF2D, PPP1R3F, C17orf100, CDCA4, ASXL2, GABPB1, CDSN, TXLNB, ARPP19, FAM107B, TSPAN8, AKIRIN2,
CYCS, FZD4, NUBPL, ASIC4, ZNF547, ARHGEF38, LOC100506422, LRRFIP2, CHD9, ZNF845, RAB23, LOC81691, ATAD2B, TOMM70, CXXC1, UNC45B, MINK1, ARSA, FGF23, ZNF616, CCDC150, CMPK1, EDRF1, IPPK, BACC1,
TRIM49D1, TAF9B, CDC50A, ACOX1, UBXN2B, CDC27, WARS2, PELI1, TRIM49D2, ZNF677, PSMB2, TOB2, TRIM48, ARMC7, PILRB, NOD2, MAPK15, FAM181B, AGGF1, MAP2K7, AGPAT3, ORMDL3, RHOA, TMEM145, ABCC4,
ADGRG2, SVEP1, CCDC40, QKI, PABIR2, PHF20L1, PRSS12, GIMAP8, KCNIP2, GAL3ST1, SIGLEC14, ERICH4, FBXO9, XKR8, FAM3A, PABIR1, MINDY3, CALU, RRAGC, ME2, PCBP1, NONO, LRRCC1, SYNRG, EIF3J,
MAGOHB, GNB1, HNRNPD, CACUL1, RPF1, SPIN1, TARDBP, VASP, SELENOS, MSN, PNPLA4, EGF, KLF12, SPTLC2, ITPR2, COLEC10, ZFR, TRIM49, PROM2, TPRG1L, TRIM49C, TSPAN2, ULK3, EBF1, RPL23A,
HELZ, GFPT1, ARSB, ARHGAP20, CDC20B, XKR6, CAMTA1, TNIK, ANGPT1, P2RY4, RASA1, SLC17A6, GPATCH4, HRC, SNAI2, PLEKHA8, STX3, PCDH7, PTGDR, TM7SF3, GINS2, RIC8A, UBE4A, RNF44, RBSN,
PHOX2A, USP45, ZIC1, LSMEM1, PPP1R18, LHFPL1, EPHX1, LSM8, DDX42, PAK2, SHROOM3, ERVMER34-1, FAM171A1, PPM1B, MLPH, CREB3L1, ETV5, CYLD, SP7, HAUS5, RNASE3, RNASE2, ZFHX3, SLC7A13, ARCN1,
MID1, MND1, CHMP7, KRT73, IGFBPL1, PIGH, PBDC1, TXNDC17, UFM1, LYSMD3, BNC2, GPD1, SP100, HTATIP2, FCRL4, SEC14L2, PDGFB, NDUFAF4, HOMEZ, WIPF3, MT1G, FRZB, VSTM4, LMO3, TEP1,
RAPH1, DESI1, OLFM3, KIAA1328, CD1E, SLC5A7, RBM11, ZNF10, C1orf216, GJB2, RSPO3, ZNF561-AS1, SEC23IP, PLEKHM3, RNF4, SKA1, CNRIP1, SMIM7, FAM151B, SLC35A1, SPTBN4, NPAT, LPCAT1, TLNRD1, ANKFY1,
CCDC73, LDB1, VGF, DCTN1, CSPG4, ZKSCAN5, PAPSS1, COPG1, CRIP3, P2RY2, ARHGAP12, MANEAL, UBE2A, WFDC10A, CNOT7, FRAS1, TBC1D28, ROBO1, GCSAML, LRP1B, TCAF2, RHEX, GAPDH, CSTPP1, SOBP,
CATSPERD, SNX17, TAF2, SIPA1L3, CMKLR1, DTWD1, CNTN1, JPH4, MPIG6B, ZBED4, LAMP5, PCK1, C3orf36, CASP10, PPIA, GGCT

Gene list: hsa-miR-3936
Link: http://www.targetscan.org/cgi-bin/targetscan/vert_70/targetscan.cgi?mirg=hsa-miR-3936
